Organism: Homo sapiens
Source: ChIP-Atlas target genes
Method: ChIP-seq peaks within 5 kb of the transcription start site, averaged over public experiments; at most 1,000 genes are listed

Genes ranked by mean peak score (1000):
SLC35E2B, TNFRSF18, LOC102724652, CRYAA, GTPBP6, ANKRD13C, JMJD1C, SPATA2, WDR74, CASC3, STAT6, LRRC56, DVL1, VAT1, RND2, GUK1, PCMT1, CDADC1, HOXB13, ZUP1, NOP2, PPWD1, CENPK, SLC11A2, ZNF829,
ZNF568, ADGRG1, ZNF233, RBM20, COL23A1, BORCS6, TGFBR3, GBA1, MTRNR2L1, MRPL55, ITGB3BP, EFCAB7, DUX4, FRG2C, TTI2, ARHGAP29, KDM8, PLEKHG2, TMEM208, FBXL9P, PDE6A, EXOC3L4, OTULINL, MEA1, KLHDC3,
COX16, ZNF260, JUN, RBM8A, TMEM247, RNF182, PSMD10, ATG4A, NACA, TIMM17A, SLC26A8, MAPK14, ZNF571, ZNF540, NCOA6, ANGEL2, NUF2, BEST4, RFXAP, ZNF790, ZNF274, RPL27, LMBR1, JPH2, KRT75,
RBM28, ZMYND11, MTF2, HEXIM1, GTPBP3, ANO8, CCDC200, TMEM191B, PIKFYVE, MDM2, RUNX1, DARS2, CENPL, TMEM161A, INTS2, ZNF529, MAST4, PAXBP1, ABCD4, PFKFB4, SULT1A1, STX16, EPB41, ZNF226, TOR1AIP2,
TOR1AIP1, LAPTM4B, TEX19, ZNF383, UBOX5, RPLP1, POLR2J3, FASTKD5, POLR3E, VPS13B, ERAP1, ZNF566, FLVCR1, ZNF850, RALGDS, SCAND3, NME1-NME2, NME1, CIC, FCMR, CD8A, CADM4, DYNLT2B, TMBIM4, SKIC3,
ARSK, SPACA6, RIPPLY3, COL6A1, TSHZ2, ZFP30, SMG8, WASF2, TDP1, EFCAB11, BRWD1, GSR, SPSB1, SPDYE14, SPDYE10, PCDH1, SYCP2, FAM217B, COQ8A, ITPKC, COQ8B, VPS33A, USP17L22, USP17L20, BCL10,
RSPH4A, CATSPERG, SMG7, HRK, CSNK1E, H4C15, H4C14, HIRIP3, CTH, NUFIP2, PRRC2B, CYP4F11, TBX3, SNAPC5, BTN3A2, CNOT3, KLRK1, KCNG2, GFRA1, TRAF3IP2, SMAP2, FRA10AC1, PFKM, CDON, RBFOX2,
SHC1, CKS1B, HLA-DQA1, GPHN, TPR, ODR4, MYL6, RITA1, DDX54, RABGAP1L, IP6K3, ZNF527, TXLNB, ZCCHC24, TMEM50A, FZD9, ZMPSTE24, ZZEF1, RBBP5, NDUFB1, CYB5D2, CPSF2, WNT7B, RORC, GHITM,
C2CD4D, BTG2, SLC46A3, TRIM7, OPRL1, LKAAEAR1, PSG4, PREX2, LHB, CGB3, DEPTOR, ARNT, LMAN1, EIF3C, REX1BD, LINGO1, WDR83OS, WDR83, IFNAR1, ANO9, SF3A3, AP3S2, GTF2H4, C10orf88, DLG5,
NCBP2AS2, NCBP2, PSENEN, SPAAR, AJUBA, SLC24A1, KIAA1191, INTS14, ARL10, C3, ZNF280C, WASHC1, USP4, LRFN3, CMTR1, TIGD6, HMGXB3, PRR14, ZNF326, NFATC2IP, ZNF554, CA11, DYM, SCAF11, SULF1,
RNF187, LMNB1, MATCAP1, GPR85, ZNF391, PAFAH2, KCNQ5, CDK5RAP1, BPHL, REXO4, ADAMTS13, FNTA, SIRT4, MNMIP1, LRRC20, ANP32E, NRSN2, IFNGR1, NPDC1, ENTPD2, C15orf40, ASH1L, ZNF302, TRIM8, NTN5,
ETFA, CCNC, BCL9, SPMIP1, KLF1, IDH3B, GCDH, CACHD1, TTLL7, TLCD5, MIGA2, CCNI, YAP1, SIRT5, AKIRIN2, ZKSCAN2, PXK, PTEN, LAMC1, KLLN, VPS50, PSG8, LRP6, INPP4B, HEPACAM2,
GTF2H2C_2, GTF2H2, RASGRF1, TGFB3, PNP, IFT43, SMN2, SMN1, GPR137, AMHR2, ZNF181, TNRC6B, CAMKK1, GABPB2, TBC1D13, TENT5B, ZNFX1, FAAH2, ADAR, MAD2L1BP, GTPBP2, RHNO1, NUCLEOLIN, FOXM1, PARK7,
PALLD, PPIL3, NIF3L1, LTN1, SYBU, RNF150, RBM7, DNAAF9, C11orf71, AHCYL1, SYNCRIP, USPL1, HMGB1, CLCN3, AK2, WDR36, SSBP1, HBP1, ARID3B, NDUFS7, ECE1, ZNF780B, TMEM248, CFAP410, ATF6,
ITFG2, FXYD1, DSTYK, ZNF45, RFFL, ZNF71, CEBPG, UBE2I, LZTS3, VTA1, NMBR, AKR1A1, TARS3, NTNG2, DNAJB4, CZIB, SLC35E2A, CPPED1, RPL37, PTK6, PRKAR1A, NOP16, HIGD2A, CLASP2, TMEM107,
SUPT7L, SLC4A1AP, PCSK1N, FHL2, RSRP1, TFDP1, ODAD2, APOL2, TMCC2, MAPKAPK3, CISH, HJURP, CHEK1, OBSL1, INHA, ARID5B, WDR62, THAP8, NBPF1, CCDC90B, ADAM22, TEFM, ZBTB45, PKNOX1, ACBD7,
ADRB2, ADGRA2, SOX8, SFT2D3, LMF1, TNS2, STARD4, KDM3A, HIPK1, TUBB4B, ADAMTSL2, LGI4, PDE7B, MRPS16, CLSPN, ASGR2, PSMD9, PLA2G7, HPD, ARFGEF2, TEDC2, RAB5B, DCTN6, BLOC1S2, ABRAXAS1,
TIPIN, TMEM259, TMEM255A, RNF43, ERVH48-1, DYRK3, CNN2, ZNF585A, MAP3K21, IGDCC4, PSG9, NPRL3, RC3H2, HSP90AB1, MICALL1, USP16, RWDD2B, PCNX2, ADGRF4, DNAJC25-GNG10, DNAJC25, ZNHIT6, CACNB4, KRABD3, KDM4A,
FUS, ARID1A, RAPGEF2, CAMLG, PDCD6IP, MTARC2, ZNF382, TRDMT1, NBPF3, PLCXD2, DMAP1, ECH1, PEX39, H3C13, H2BC18, DEPDC1B, TNFRSF19, EXOSC8, AURKAIP1, ALG5, POLR3B, MRPL27, EME1, BRD7, ZNF582,
ZBTB8B, PEX3, CUTC, COX15, ADAT2, TOB2, CPNE4, ZSCAN22, TES, NFIX, FAM227B, DTWD1, TRMT1, PLEC, PARP10, NACC1, SOD1, LYPD5, DUSP10, SLC2A12, SLC22A4, ZNF773, NOP53, RNF220, LAMTOR5,
STXBP1, POGLUT3, CAMTA1, SRFBP1, NDUFS3, KBTBD4, SELL, LBX1, BACH1, SLC25A23, CRB3, ATXN7L2, TGIF1, ELP5, CTDNEP1, PRRT4, TRIP4, NUP214, DDX3X, CABIN1, ARHGAP5, PTPRU, HMGA2, DNAJB12, TRMO,
FAT4, DNAJC28, CHD4, AGTPBP1, RINT1, SPRING1, RNFT2, SESN1, EIF3J, CEP57L1, C1QTNF8, CIMAP1C, KLHL20, SHANK3, MRPL39, H4C8, PSMD8, NMNAT1, LZIC, GNB2, H2BC26, H2AC25, NPEPPS, HNRNPUL1, DYRK1B,
BCL2, ZSCAN31, ZKSCAN3, SLC1A3, SIAH1, NDUFA2, MAGIX, IK, IKZF5, GMNN, ACADSB, NOTCH2NLC, MAZ, C15orf61, MVK, MED23, LOC102724594, U2AF1, GTF2H2C, CT45A9, CT45A8, CT45A2, SF3B5, FITM2, AUNIP,
NOC3L, MRPL22, KLHL32, GEMIN5, PRC1, CBFA2T2, MTRFR, SEC23B, EGFLAM, PHF21A, PARN, BFAR, ZNF114, NBEAL1, KASH5, PIK3CB, FBXW11, FBXO4, BMS1, ZNF358, VIPAS39, SYT14, MRPS31, LPIN1, LNPEP,
AHSA1, ZNF780A, SCN1B, WSCD1, SELENOH, TDG, TNFSF9, SRSF7, SETD7, CSNK1G1, ALDH3A2, ETV4, UQCR11, TCAIM, NME2, GPHRA, CHRNA7, ANXA11, ZNF501, THAP5, PSG5, DNAJB9, CCAR2, C8orf58, C4orf36,
RBSN, IRX3, ATP5MC3, ZSCAN30, ZSCAN25, ZNF48, SEPTIN1, MYL11, CDC42EP1, PSMC6, CFAP206, SLC12A2, RPL5, COQ3, CASP7, SLC9D1, SLF1, SECTM1, KIAA0825, DCUN1D2, THOC5, SH2D5, PHKG2, KDM5A, FAM20C,
DPY19L3, COQ10A, CDHR1, CCDC77, ZBTB7C, AGK, ADD3, LSR, CDC6, UBE2B, LRFN2, KRT80, CDKL3, TMEM98, TACO1, RTTN, HEMK2, MYL12A, MKNK2, SRCAP, LOC730183, ZNF565, ZNF146, TAF15, PARVB,
LUC7L, FAM234A, DRG2, CREB5, ZNF284, SLX9, CORO1C, BAG6, APOM, NAGK, GRB2, ZNF546, TFPT, PRPF31, NOG, FBXO27, CPEB4, B3GALNT2, BICC1, PLXDC1, HARS2, HARS1, ZNF624, USP30, TNPO1,
MTCL3, SH3BP4, KDM4B, DHX33, CDC42EP4, RNF40, CFAP119, ZNF136, ZNF133, LAMP1, DR1, DENND4A, DCAF10, TM2D1, LGR6, ETS2, ZNF18, LBR, DAXX, CCDC88A, ASXL3, SAMHD1, NFKBIL1, HPS5, GTF2H1,
DDX39B, ATP6V1G2, ALX1, HTR3A, FAIM, EXD1, CHP1, ALG1, SCARB1, NPPC, DLAT, CDK14, ST6GALNAC2, PLK5, TRAPPC9, PPOX, GCK, FBXO38, EMC4, CMBL, CCDC59, BRF2, SLC25A53, PSMA5, PLCE1,
EPHB1, CD58, TMEM41A, BTN2A2, TPM3, HEATR1, FSCN2, ZNF345, SNX27, SLFN12, MUC1, JOSD2, HDDC2, ASPDH, ZNF827, SYCP2L, PPP1R3F, MAN2B2, IL17RA, GET1, GCM2, FOXP3, DNAH6, EFCAB10, ZBTB32,
RAD52, KIAA0319, PAF1, TRUB2, NTMT1, MYO3A, KMT2B, FST, COQ4, ATL2, ROPN1L, GLI3, CCDC15, TEX46, KDM1A, TBC1D19, GLCE, CDC14A, CACNB3, ARHGAP28, TVP23B, FRAS1, CNIH3, SYNPO2, SLC25A16,
OIP5, NUSAP1, FAM199X, TMEM167B, SEC11A, CXorf58, SLC25A37, POLG, LRRC59, ICE2, ZNF182, SPACA5B, SPACA5, SBNO1, PCBP3, MTIF2, HOMER1, C17orf75, GPAT3, FAM111B, CENPB, CDC25B, CASTOR2, NOTCH2, FRG2,
VSIG10, SELENON, REXO2, PISD, PHF3, ZNF56P, SGCA, ERCC1, TNPO3, SPAG9, SKP1, PSMD3, GLIS2, EPHX4, LGALS8, TBC1D9, MT1M, MT1E, FAAP24, DYSF, DUSP14, CEP89, ATP12A, ATOX1, UNC45A,
SARS2, NLGN3, NAA20, MRPS12, HDDC3, CFP, ATXN1, SIM2, NFKBIZ, MAN2C1, KRABD2, TMEM222, METTL1, HDAC1, FRMD4A, EEF1AKMT3, CYP27B1, AARS2, WASHC2A, MIPOL1, GPHRB, ERBB3, CCNB1IP1, ZNF573, UBE2L3,
SART3, ITPRIP, ISCU, CFAP298-TCP10L, CFAP298, CFAP20, ZC3H7A, MCTP1, ZNF518A, ZFP69B, TSC22D4, RNF223, OSBPL7, FNTB, AP1G1, ANXA2R, WTAP, SOD2, IRF2BP2, FAM107B, DDX41, TP53BP1, PHF8, TATDN3, NSL1,
KCNK1, IDS, WASHC2C, RHOBTB1, TNFRSF10D, SMIM8, RDH5, MAP3K14, LNPK, ITGA7, BLOC1S1, ADGRE5, SETSIP, RAB11A, PKM, FOXJ1, CBLL1, BTBD8, ZNF581, ZNF580, SEMA6A, RPS16, DPF1, DCPS, COX7A2L,
CHMP7, CCDC106, ADPGK, INTS12, H4C16, H2AJ, GSTCD, FRMD5, FAM168A, SMAD3, IPO4, FDXR, CMTM3, SOBP, PKIB, MRPS35, DPYSL3, BORCS7, RCAN1, TRAPPC6A, LSM10, HSPA12A, BLOC1S3, UBE2QL1, GABARAPL1,
AGBL3, STX1A, SLK, CDYL, PIK3R1, MEF2A, ARHGEF18, ZNF567, FOXG1, CDC42, ZCWPW1, TNFRSF21, MEPCE, EFHC1, CHUK, TTC38, PKDREJ, HMGN4, DHRS4, NTN3, NDUFAF1, ETV2, CYTH1, COX6B1, RASGRP3,
NOTCH2NLB, NEDD4L, H2BC11, H2AC11, STIM2, P4HA2, DDAH2, CEP192, ZNF460, THADA, PPIP5K2, GTF2B, GIN1, DHDDS, DCP1A, COMMD2, CDC25C, RRN3, ENSA, STXBP5L, RAB7B, PROX1, MTFR1L, MGST2, LDB1

Factor: ZSCAN21 (zinc finger and SCAN domain containing 21)
